Relations of Homo sapiens CCDC24 in MSigDB transcription factor motif sets, through Pathway Commons

CCDC24 has its expression controlled by E4F1; MAZ; MIF; NKX2-1; NR1H4; PAX8; SREBF1; TFAP2A; TFAP2C.